Relations of Homo sapiens KLF6 in curated interaction databases, through Pathway Commons

KLF6 interacts with ACTA2 (IntAct) [PMID 35016035]; ANKHD1 (IntAct/BioGRID) [PMID 35140242]; APOM (IntAct/BioGRID/HPRD) [PMID 16169070]; APP (BioGRID) [PMID 21832049]; ARID2 (IntAct/BioGRID) [PMID 35140242]; ATXN7 (IntAct/BioGRID) [PMID 35140242]; ATXN7L1 (IntAct/BioGRID) [PMID 35140242]; ATXN7L2 (IntAct/BioGRID) [PMID 35140242]; ATXN7L3 (IntAct/BioGRID) [PMID 35140242]; BRD7 (IntAct/BioGRID) [PMID 35140242]; BRD8 (IntAct/BioGRID) [PMID 35140242]; C7orf50 (IntAct/BioGRID) [PMID 35140242]; CCND1 (BIND) [PMID 15172998]; CELSR2 (IntAct/HPRD) [PMID 16169070]; CHI3L1 (BioGRID) [PMID 25230316]; CNBP (IntAct/BioGRID) [PMID 35140242]; CXCL2 (IntAct) [PMID 24634218]; DBN1 (IntAct/BioGRID) [PMID 35140242]; DDX24 (IntAct/BioGRID) [PMID 35140242]; DDX27 (IntAct/BioGRID) [PMID 35140242]; DDX56 (IntAct/BioGRID) [PMID 35140242]; DMAP1 (IntAct/BioGRID) [PMID 35140242]; E2F1 (BioGRID) [PMID 18521079]; EBNA1BP2 (IntAct/BioGRID) [PMID 35140242]; EHMT2 (IntAct/BioGRID/HPRD) [PMID 16189514].
KLF6 interacts with EMSY (IntAct/BioGRID) [PMID 35140242]; EP400 (IntAct/BioGRID) [PMID 35140242]; EPAS1 (BioGRID) [PMID 25879517]; EPC1 (IntAct/BioGRID) [PMID 35016035, 35140242]; EPC2 (IntAct/BioGRID) [PMID 35140242]; FARP1 (HPRD) [PMID 16169070]; FBL (BioGRID) [PMID 17636026]; FTSJ3 (IntAct/BioGRID) [PMID 35140242]; GARS1 (IntAct) [PMID 32814053]; GTF3C1 (IntAct/BioGRID/HPRD) [PMID 16169070]; GTPBP4 (IntAct/BioGRID) [PMID 35140242]; HDAC3 (BioGRID/HPRD) [PMID 15917248]; HERC5 (BioGRID) [PMID 34147029]; HIF1A (BioGRID) [PMID 25879517]; IMPDH2 (IntAct/BioGRID) [PMID 35140242]; ING3 (IntAct/BioGRID) [PMID 35140242]; INO80 (IntAct/BioGRID) [PMID 35140242]; KAT2B (IntAct/BioGRID) [PMID 35140242]; KAT5 (IntAct/BioGRID) [PMID 35140242]; KLF4 (BioGRID/HPRD) [PMID 10802067]; KRI1 (IntAct/BioGRID) [PMID 35140242]; LCOR (BioGRID) [PMID 22277651]; LMNA (IntAct) [PMID 32814053]; MBTD1 (IntAct/BioGRID) [PMID 35140242]; MEAF6 (IntAct/BioGRID) [PMID 35140242].
KLF6 interacts with MGA (IntAct/BioGRID) [PMID 35140242]; MRPL11 (IntAct/BioGRID) [PMID 35140242]; MRTO4 (IntAct/BioGRID) [PMID 35140242]; NIFK (IntAct/BioGRID) [PMID 35140242]; NOP16 (IntAct/BioGRID) [PMID 35140242]; NOP53 (IntAct/BioGRID) [PMID 35140242]; NOP56 (BioGRID) [PMID 17636026]; NR0B2 (BioGRID) [PMID 17071613]; NSA2 (IntAct/BioGRID) [PMID 35140242]; NUFIP1 (BioGRID) [PMID 17636026]; PBRM1 (IntAct/BioGRID) [PMID 35140242]; PFDN4 (IntAct/BioGRID) [PMID 35140242]; PHF12 (IntAct/BioGRID) [PMID 35140242]; PNO1 (IntAct/BioGRID/HPRD) [PMID 16169070]; POLA2 (IntAct/BioGRID) [PMID 16169070]; PPAN (IntAct/BioGRID) [PMID 35140242]; PWP1 (IntAct/BioGRID) [PMID 35140242]; RBM28 (IntAct/BioGRID) [PMID 35140242]; RBM34 (IntAct/BioGRID) [PMID 35140242]; RELA (IntAct) [PMID 24634218]; RUNX1 (BioGRID) [PMID 24130502]; SEC16A (IntAct/BioGRID) [PMID 35140242]; SGF29 (IntAct/BioGRID) [PMID 35140242]; SP1 (BioGRID/HPRD) [PMID 12433697, 22169644, 24130502, 25879517]; SPRED1 (IntAct) [PMID 32814053].
KLF6 interacts with STAU1 (IntAct/BioGRID) [PMID 35140242]; STRAP (IntAct/BioGRID) [PMID 35140242]; SUPT20H (IntAct/BioGRID) [PMID 35140242]; SUPT3H (IntAct/BioGRID) [PMID 35140242]; SUPT7L (IntAct/BioGRID) [PMID 35140242]; TADA1 (IntAct/BioGRID) [PMID 35140242]; TADA2B (IntAct/BioGRID) [PMID 35140242]; TADA3 (IntAct/BioGRID) [PMID 35140242]; TAF12 (IntAct/BioGRID) [PMID 35140242]; TAF5L (IntAct/BioGRID) [PMID 35140242]; TAF6L (IntAct/BioGRID) [PMID 35140242]; TAF9 (IntAct/BioGRID) [PMID 17636026, 35140242]; TAF9B (IntAct/BioGRID) [PMID 35140242]; TANGO6 (IntAct/BioGRID) [PMID 35016035, 35140242]; TP53 (HPRD) [PMID 15131018]; TPM4 (IntAct/BioGRID) [PMID 35140242]; TRIM24 (IntAct/BioGRID) [PMID 35140242]; TRIM25 (BioGRID) [PMID 29117863]; USP22 (IntAct/BioGRID) [PMID 35140242]; VPS72 (IntAct/BioGRID) [PMID 35140242]; XRCC1 (IntAct/BioGRID) [PMID 35140242]; YEATS4 (IntAct/BioGRID) [PMID 35140242]; ZNF512 (IntAct/BioGRID) [PMID 35140242]; ZNF644 (IntAct/BioGRID) [PMID 35140242].